# larval A1-7-innervating DO2 motor neuron

Organism: Drosophila melanogaster
Source: Alliance of Genome Resources curated wild-type expression

Larval DO2 motor neuron that innervates a muscle in segments A1 to A7. Its dendritic arborization occupies the lateral domain of the ventral nerve cord neuropil. It exits the ventral nerve cord via the anterior root of the intersegmental nerve and innervates the DO2 muscle with type Ib boutons.

Genes expressed here (1):
- eve (even skipped): (embryonic stage 16, immunohistochemistry) PMID:12417636

Identifier: FBbt:00110230
Synonyms: A1-7 MN-DO2 neuron; A1-7 MN10-Ib; A1-7 U2 motor neuron
Parent terms: is a abdominal segment motor neuron; is a larval dorsal A1-7-innervating ISN motor neuron; is a larval DO2 motor neuron
